Organism: Homo sapiens
Source: Rat Genome Database disease ontology annotations
Evidence codes: IAGP association of genotype and phenotype

Genes annotated directly (1):
- ADAMTS15 (ADAM metallopeptidase with thrombospondin type 1 motif 15): IAGP from ClinVar; IAGP from OMIM; IAGP from ClinVar PMID:25741868

Disease: distal arthrogryposis type 12
A distal arthrogryposis characterized bycongenital contractures, primarily affecting the small joints of the fingers and toes and that has material basis in homozygous mutation in the ADAMTS15 gene on chromosome 11q24.3.
Identifier: DOID:0061365
Synonyms: DA12
Parent terms: is a distal arthrogryposis; is a autosomal recessive disease
